long COVID
Mus musculus, Alliance of Genome Resources disease annotations

A Coronavirus infectious disease that is characterized by long-term persistent and fluctuating symptoms, in individuals with COVID-19, persisting beyond three to four weeks, including the loss of the ability to smell and taste, breathlessness, fatigue, difficulty in breathing, difficulty concentrating, memory loss, confusion, headache, heart palpitations, chest pain, pain with deep breaths, dizziness, and tachycardia.

Identifier: DOID:0080848
Synonyms: chronic COVID-19; LONG COVID-19; PASC; post-acute sequelae of SARS-CoV-2 infection; POST-COVID-19 DISORDER; post-COVID syndrome
Parent terms: is a Coronavirus infectious disease
Evidence codes: IEA electronic annotation

Associated genes (1):
- Ace2 (angiotensin converting enzyme 2): implicated via orthology, IEA based on ACE2 (Hsa)
